# MAP2K1

Organism: Homo sapiens
Source: miEAA, TransmiR Transcription factors precursor

microRNAs (1):
hsa-mir-4485
